QUIESCENCE HEME ALL
Homo sapiens, SignatureDB (Staudt laboratory)

Genes (271):
ABTB1, ACAP2, ADAM8, ADD3, ADH4, ADPGK, TLE5, AHNAK, AKAP17A, AKNA, AOAH, AP3D1, ARHGAP25, ARHGAP27, ARHGAP9, ARID4B, ARL4C, ARL6IP5, ARMC5, ARPC4, ATG12, ATP2A3, ATP6V0E1, ATR, B2M, B3GALT4, BCAP31, BICD2, BIN1, BIN2, BIRC2, BRAP, BRD2, BTG1, RAB5IF, ATRAID, C2orf68, CCDC174, TASOR, C6orf62, INTS15, CAB39, CALM1, CAMK1D, CAP1, CASP4, CCDC120, CCDC88B, CCNDBP1, CD44, CD52, ADGRE5, CEP350, CHKB, CHPF2, CLEC2B, CMTM7, CNOT8, CERT1, CREBL2, CSGALNACT1, CTDSP1, CTSO, CYBA, CYP20A1, CYTH4, DAZAP2, DCLRE1C, DDX46, DDX5, DHRS3, DHRS7, DOCK11, DOK2, DPEP2, DUSP23, DYRK1A, EDF1, EHBP1L1, EIF5, ELK3, EMBP1, EMP3, EP300, EPC2, EVI2B, EXOC3, WASHC2A, WASHC2C, CCNQ, RIPOR2, FASTK, FBXL17, FBXL3, FBXO9, FEZ2, FGD3, FLI1, FLNA, FLOT2, FOLR1, FOXO3, FXYD5, GIT2, GLG1, GMEB1, GMFG, GMIP, GNPTG, GPSM3, GRK6, GSDMD, GTF3A, H3-3B, HCLS1, HEATR1, HLA-E, HLA-F, HLA-G, ARHGAP45, HNRNPAB, HNRNPK, ICAM3, IFFO1, IFNAR2, IKBKB, IL10RA, IQGAP1, JMJD1C, JUN, RUBCN, MARF1, WASHC4, KLC1, KLF13, KLF2, KLF6, KLF9, KLHL21, PPP1R21, LAIR1, LAPTM5, LGALS8, LGI3, LOC728855, MAP3K1, MAPRE2, MARCHF2, MARCHF8, MARK2, MAT2B, MAX, MED29, MGA, MOAP1, MPPE1, MSRA, MVP, MYADM, MYCBP2, MYL12A, NAAA, NAGPA, NCOA1, NFKBIZ, NR4A2, NRIP1, NXF1, OSBPL8, PCBP2, PDE4B, PDLIM2, PECAM1, PJA2, PLCB2, PLCL2, PNRC1, POGLUT1, PPM1M, PPP1R12C, PPP3CB, PREX1, PRKCB, PRNP, PSTPIP1, PTPN6, PTPRC, RAC2, RAP1GAP2, RASSF5, RBM22, RBM4, RBM8A, RBMS1, RCSD1, RIPK3, RSU1, SAMHD1, SAP18, SCAF11, SELL, SELPLG, SERINC1, SERINC3, SETX, SFXN3, SH3BP2, SH3BP5, SH3GLB1, SLA, SLC10A3, SLC39A13, SLTM, SNAP23, SNX17, SNX6, SP110, SSR2, SSU72, STAT6, KMT5B, SYTL1, TAOK1, TAOK3, TAPBPL, TARS3, TAX1BP1, TCF12, TCIRG1, TECPR1, TET2, TGFBR2, TGOLN2, TLE4, TMBIM6, TMEM71, TMEM87A, TMSB10, TNFAIP8, TNFSF10, TNK2, TOR1AIP1, TPK1, TRADD, TRAPPC8, TRIM38, TSC22D3, TTC14, TRAPPC12, TXNIP, UBC, UBL3, UBR2, UFM1, USP4, UTP23, VAMP2, VAMP5, VAV1, VEZF1, VPS13C, VPS37B, VRK3, WAPL, WAS, WDR26, YPEL3, YWHAB, YY1AP1, ZBTB38, ZNF688
